Organism: Homo sapiens
Source: Harmonizome dataset NURSA Protein Complexes
Set type: protein complex
Association: protein-protein complex associations by identification of protein in complex recovered using IP-MS
Measurement: protein complex by immuno-precipitation followed by mass spectrometry

Genes (232):
TRIP13, SPTAN1, VIM, SF3A1, PHGDH, ARMC7, CKAP5, WRNIP1, FASN, RACGAP1, TARDBP, RFC3, CLASP2, NUMA1, EIF4A1, PFKP, EXOSC10, DDX46, RIF1, TAF5, CCAR1, TAF10, TUBB, SNRPD1, EDC4,
NELFB, DNMT1, SUMO4, NOP2, ZC3H18, HSPB1, EEF1G, HSPA5, SNRNP200, KPNB1, TOP2A, HSPH1, TUBA1B, SMARCC2, TUBB2A, TAF1, CSE1L, RPLP0, EEF1B2, TRIM33, ACTG1, RPS27A, HCFC1, FKBP15, SUMO2,
NIBAN2, CCT2, PRKDC, HSPD1, WDHD1, DNM1L, ACTG2, MSANTD2, TAF4, CLASP1, PIAS1, C4B, PARP1, SNRPA1, CCT4, FLG2, PTBP1, RFC2, SMARCA5, YWHAZ, HSPA6, SMC1A, TCOF1, TAF1L, CNOT1,
CEP250, TAF7, PCBP1, PRPF8, API5, HSP90B1, TUBA1C, MAD1L1, GTF2I, RUVBL2, PRPF6, EIF4A3, TOP1, NPAT, CTNND1, NDRG1, SART1, KIF2C, OXSR1, UBE2S, STX18, MSH2, BRIP1, GTF2IRD1, GAPDH,
MKI67, XPO1, DDX39A, CUL5, XRCC6, MYH9, DSP, PBRM1, GCN1, TUBA3E, ELOC, RANGAP1, SUPV3L1, EDC3, GTF2IRD2B, DDX21, ELOB, BRCC3, ITGAV, DYNC1H1, SF3B3, DSG1, TCP1, CCT3, TAF6,
TUBB6, MSH6, WIZ, TPR, U2AF1, PATL1, HSPA1L, GEN1, HDLBP, EEF1A1, XRCC5, HSPA8, NELFE, SFPQ, PDCD10, SHCBP1, KIFC1, ANLN, SF3B1, SMC3, NCOR2, PCMT1, EXOSC6, TRIM28, RPL7,
HDAC1, MAP2K1, RPS8, DDB1, DCD, HSPA1B, RFC4, BUB3, IQGAP1, DNM2, MYH11, PCBP2, TRIM21, MATR3, KIF11, POLR1A, SPTBN1, TXN, RAD50, CCT6A, DDX17, CCAR2, WDR36, PCBP3, HNRNPK,
TNPO2, FLNB, VARS1, KIF23, FLNA, DDX5, EEA1, EIF4G1, TLN1, HAGHL, TUBB7P, RPS3, CCT8, WTAP, RBBP7, LMNA, RAB5C, POLDIP3, CLTC, ABRAXAS2, SEPTIN9, HNRNPU, SMARCA4, BARD1, HSP90AA1,
FEN1, HSPA2, EEF1A2, PIAS2, JUP, CCT5, DYNLL2, THOC2, FOXP4, HRNR, NAT10, GATAD2B, TAF4B, RAVER1, RUVBL1, TOP2B, CCT7, BRCA1, RPRD2, HLTF, DIDO1, TUBB4B, DDX3Y, EFTUD2, ANXA1,
NUCLEOLIN, EIF3F, HSP90AB1, CUL4A, EPRS1, EIF4A2, WAPL

Gene list: BL7633 (COBRA1)
